Organism: Homo sapiens
Source: Gene Ontology annotations
Aspect: molecular function
Evidence codes: IBA biological aspect of ancestor; IEA electronic annotation; IPI physical interaction

Genes annotated directly (4):
- DYNC1I1: enables, IBA; IEA
- HOOK3 (hook microtubule tethering protein 3): enables, IPI with DYNC1LI1 PMID:27482052
- DYNC2I1: enables, IPI with DYNLT2B PMID:25830415; IEA; IBA
- DYNC2I2: enables, IPI with DYNLT2B PMID:25830415; IBA

Genes annotated directly: enables, IBA (5):
DNAI1, DNAI4, DNAI2, DNAI3, DYNC1I2

GO term: dynein light chain binding
Binding to a light chain of the dynein complex.
Identifier: GO:0045503
Parent terms: is a protein binding
